KRTAP19-7 (Homo sapiens): relations recorded in MSigDB transcription factor motif sets

KRTAP19-7 has its expression controlled by FOXO4.